Organism: Homo sapiens
Source: Enrichr library DisGeNET
Set type: genes associated with a disease
Resource: https://www.disgenet.org

Genes (46):
ABO, ANKH, ATG14, BCAS3, CCDC38, CCSER1, CD68, CENPN, CLEC16A, CPS1, DLGAP5, FBXO34, G6PC2, GCH1, GCKR, GLS2, HLA-DQA1, HOGA1, IFIH1, KLKB1, LGALS3, LINC01094, LINC01104, LRRC2, LRRC2-AS1,
LTA4H, MAPK1IP1L, NDRG2, PAH, PRKAG2, RPS11, SAMD4A, SERPINA1, SHROOM3, SLC13A5, SLC38A4, SOCS4, TBC1D27P, TBPL2, TNFRSF13B, TNFSF12-TNFSF13, TNFSF13, TPD52L3, TXNL4B, UHRF2, WDHD1

Gene list: Protein measurement
